Organism: Homo sapiens
Source: Harmonizome dataset GO Biological Process Annotations 2015
Set type: biological process

Genes (2):
- CTCF (CCCTC-binding factor)
- ASIP (agouti signaling protein)

Gene list: regulation of molecular function, epigenetic
Any heritable epigenetic process that modulates the frequency, rate or extent of protein function by self-perpetuating conformational conversions of normal proteins in healthy cells. This is distinct from, though mechanistically analogous to, disease states associated with prion propagation and amyloidogenesis. A single protein, if it carries a glutamine/asparagine-rich ('prion') domain, can sometimes stably exist in at least two distinct physical states, each associated with a different phenotype; propagation of one of these traits is achieved by a self-perpetuating change in the protein from one form to the other, mediated by conformational changes in the glutamine/asparagine-rich domain. Prion domains are both modular and transferable to other proteins, on which they can confer a heritable epigenetic alteration of function; existing bioinformatics data indicate that they are rare in non-eukarya, but common in eukarya. (Gene Ontology, GO_0040030)
Link: http://amigo.geneontology.org/amigo/term/GO:0040030
